Organism: Homo sapiens
Source: MSigDB 2026.2.Hs, GO biological process

Members (52):
- LY6S (lymphocyte antigen 6 family member S)
- GNAQ (G protein subunit alpha q)
- LY6G6D (lymphocyte antigen 6 family member G6D)
- HRH4 (histamine receptor H4)
- CHRM4 (cholinergic receptor muscarinic 4)
- CHRNA4 (cholinergic receptor nicotinic alpha 4 subunit)
- PRKCB (protein kinase C beta)
- RGS8 (regulator of G protein signaling 8)
- CHRNG (cholinergic receptor nicotinic gamma subunit)
- CHRNA2 (cholinergic receptor nicotinic alpha 2 subunit)
- JAK2 (Janus kinase 2)
- CHRM3 (cholinergic receptor muscarinic 3)
- GNB1 (G protein subunit beta 1)
- CHRNA6 (cholinergic receptor nicotinic alpha 6 subunit)
- GNA11 (G protein subunit alpha 11)
- RGS10 (regulator of G protein signaling 10)
- CHRNA9 (cholinergic receptor nicotinic alpha 9 subunit)
- LYPD1 (LY6/PLAUR domain containing 1)
- CHRNA3 (cholinergic receptor nicotinic alpha 3 subunit)
- CHRNB4 (cholinergic receptor nicotinic beta 4 subunit)
- LY6H (lymphocyte antigen 6 family member H)
- PRR7 (proline rich 7, synaptic)
- RELA (RELA proto-oncogene, NF-kB subunit)
- CHRNA10 (cholinergic receptor nicotinic alpha 10 subunit)
- LY6E (lymphocyte antigen 6 family member E)
- CDK5R1 (cyclin dependent kinase 5 regulatory subunit 1)
- CHRNE (cholinergic receptor nicotinic epsilon subunit)
- CHRM5 (cholinergic receptor muscarinic 5)
- RNF10 (ring finger protein 10)
- SLURP2 (secreted LY6/PLAUR domain containing 2)
- CHRNA7 (cholinergic receptor nicotinic alpha 7 subunit)
- ITPR1 (inositol 1,4,5-trisphosphate receptor type 1)
- STAT3 (signal transducer and activator of transcription 3)
- GNA15 (G protein subunit alpha 15)
- WNT3A (Wnt family member 3A)
- AGRN (agrin)
- LYNX1 (Ly6/neurotoxin 1)
- KPNA1 (karyopherin subunit alpha 1)
- CHRNA5 (cholinergic receptor nicotinic alpha 5 subunit)
- PLCB1 (phospholipase C beta 1)
- CHRNB2 (cholinergic receptor nicotinic beta 2 subunit)
- HRH3 (histamine receptor H3)
- CHRNA1 (cholinergic receptor nicotinic alpha 1 subunit)
- PSCA (prostate stem cell antigen)
- CHRNB1 (cholinergic receptor nicotinic beta 1 subunit)
- CHRND (cholinergic receptor nicotinic delta subunit)
- ARRB2 (arrestin beta 2)
- GRK2 (G protein-coupled receptor kinase 2)
- OPRM1 (opioid receptor mu 1)
- CHRM2 (cholinergic receptor muscarinic 2)
- CHRM1 (cholinergic receptor muscarinic 1)
- CHRNB3 (cholinergic receptor nicotinic beta 3 subunit)

Set: GOBP_POSTSYNAPTIC_SIGNAL_TRANSDUCTION
postsynaptic signal transduction
Exact source: GO:0098926
